# isoleucyl-tRNA aminoacylation

Organism: Nakaseomyces glabratus CBS 138
Source: Gene Ontology annotations
Aspect: biological process
Evidence codes: IEA electronic annotation

The process of coupling isoleucine to isoleucyl-tRNA, catalyzed by isoleucyl-tRNA synthetase. The isoleucyl-tRNA synthetase is a class-I synthetase. The activated amino acid is transferred to the 2'-OH group of a isoleucine-accetping tRNA. The 2'-O-aminoacyl-tRNA will ultimately migrate to the 3' position via transesterification.

Genes annotated directly (2):
- CAGL0G03311g: acts upstream of or within, IEA
- CAGL0L12606g: acts upstream of or within, IEA

Identifier: GO:0006428
Parent terms: is a tRNA aminoacylation for protein translation
